fear response
Homo sapiens, Harmonizome dataset GO Biological Process Annotations 2015

The response of an organism to a perceived external threat. (Gene Ontology, GO_0042596)

Link: http://amigo.geneontology.org/amigo/term/GO:0042596
Set type: biological process

Genes (31):
ADCYAP1, ADRA2A, ADRB1, ALS2, BCL2, BDNF, CCK, CRHR1, DBH, DBI, DEAF1, DRD1, DRD4, FBXL20, GABRA5, GNG7, GRIK2, GRIN2B, GRM7, HTR1A, HTR2C, MAPK8IP2, MDK, MECP2, NEUROD2,
NPY2R, NR2E1, PDE8B, PENK, USP46, VDAC1
